CDK17
Homo sapiens, miEAA, NPInter mature

microRNAs (69):
hsa-miR-494-3p, hsa-miR-223-3p, hsa-miR-144-3p, hsa-miR-497-3p, hsa-miR-520d-3p, hsa-miR-197-3p, hsa-miR-455-3p, hsa-miR-935, hsa-miR-1251-5p, hsa-miR-581, hsa-miR-199a-3p, hsa-miR-412-3p, hsa-miR-187-3p, hsa-miR-142-3p, hsa-miR-15b-3p, hsa-miR-5590-3p, hsa-miR-3129-5p, hsa-miR-624-3p, hsa-miR-16-2-3p, hsa-miR-374b-3p, hsa-miR-767-3p, hsa-miR-466, hsa-miR-140-3p, hsa-miR-7-2-3p, hsa-miR-195-3p,
hsa-miR-154-3p, hsa-miR-892a, hsa-miR-23b-3p, hsa-miR-7-1-3p, hsa-miR-216a-3p, hsa-miR-1258, hsa-miR-2053, hsa-miR-302c-3p, hsa-miR-885-3p, hsa-miR-1244, hsa-miR-891b, hsa-miR-1208, hsa-miR-1256, hsa-miR-1324, hsa-miR-23a-3p, hsa-miR-105-3p, hsa-miR-599, hsa-miR-219a-2-3p, hsa-miR-15a-3p, hsa-miR-101-3p, hsa-miR-4325, hsa-miR-3166, hsa-miR-16-1-3p, hsa-miR-556-3p, hsa-miR-424-3p,
hsa-miR-193b-3p, hsa-miR-4269, hsa-miR-524-3p, hsa-miR-199b-3p, hsa-miR-6838-5p, hsa-miR-646, hsa-miR-3143, hsa-miR-32-3p, hsa-miR-503-5p, hsa-miR-3163, hsa-miR-1283, hsa-miR-4264, hsa-miR-3152-3p, hsa-miR-487a-3p, hsa-miR-582-3p, hsa-miR-1910-5p, hsa-miR-323a-3p, hsa-miR-3133, hsa-miR-145-3p
